8-CYCLOPENTYLTHEOPHYLLINE
Homo sapiens, DGIdb

Targets (4):
- CYP1A2 (cytochrome P450 family 1 subfamily A member 2): DTC
- NFE2L2 (NFE2 like bZIP transcription factor 2): DTC
- ADORA1 (adenosine A1 receptor): inhibitor; GuideToPharmacology
- CYP3A4 (cytochrome P450 family 3 subfamily A member 4): DTC
